Relations of Homo sapiens DCUN1D3 in curated interaction databases, through Pathway Commons

DCUN1D3 interacts with AHCY (IntAct) [PMID 28877994]; ASB2 (IntAct/BioGRID) [PMID 28514442, 33961781]; CAND1 (BioGRID) [PMID 25349211, 26906416, 27542266]; CTTN (IntAct) [PMID 28877994]; CUL1 (IntAct/DIP/BioGRID) [PMID 19617556, 23201271, 25349211, 26906416, 27542266]; CUL2 (IntAct/DIP/BioGRID) [PMID 19617556, 23201271, 26906416, 28581483]; CUL3 (IntAct/DIP/BioGRID) [PMID 19617556, 23201271, 25349211, 26906416]; CUL4A (BioGRID) [PMID 23201271, 26906416]; CUL4B (BioGRID) [PMID 23201271, 26906416]; CUL5 (BioGRID) [PMID 23201271, 26906416, 31253590]; DCUN1D1 (DIP) [PMID 19617556]; ELAVL1 (BioGRID) [PMID 19322201]; ELOB (BioGRID) [PMID 26906416]; ESR2 (BioGRID) [PMID 29509190]; H3-4 (IntAct/BioGRID) [PMID 30021884]; HDLBP (BioGRID) [PMID 36244648]; HRAS (IntAct/BioGRID) [PMID 30194290, 30639242]; KIF14 (BioGRID) [PMID 31586073]; KRAS (IntAct/BioGRID) [PMID 27684187, 30194290, 30639242]; NAPA (IntAct) [PMID 28877994]; NAPG (IntAct) [PMID 28877994]; NRAS (IntAct/BioGRID) [PMID 30194290, 30639242]; PHGDH (IntAct) [PMID 28877994]; PLEKHA7 (IntAct) [PMID 28877994]; RAF1 (BioGRID) [PMID 36244648].
DCUN1D3 interacts with RBX1 (BioGRID) [PMID 19617556, 25349211, 26906416]; RHOB (BioGRID) [PMID 34079125]; RNF7 (BioGRID) [PMID 26906416]; RPN1 (IntAct) [PMID 28877994]; RPRD1B (IntAct) [PMID 28877994]; RPSA (IntAct) [PMID 28877994]; RRBP1 (IntAct) [PMID 28877994]; RSPRY1 (IntAct) [PMID 28877994]; SAFB (IntAct) [PMID 28877994]; SDC4 (IntAct) [PMID 28877994]; SEC13 (IntAct) [PMID 28877994]; SEC23A (IntAct) [PMID 28877994]; SEC23B (IntAct) [PMID 28877994]; SEC24C (IntAct) [PMID 28877994]; SEH1L (IntAct) [PMID 28877994]; SEMA7A (IntAct) [PMID 28877994]; SEPHS1 (IntAct) [PMID 28877994]; SEPTIN2 (IntAct) [PMID 28877994]; SEPTIN7 (IntAct) [PMID 28877994]; SERPINH1 (IntAct) [PMID 28877994]; SET (IntAct) [PMID 28877994]; SETD1A (IntAct) [PMID 28877994]; SF1 (IntAct) [PMID 28877994]; SFPQ (IntAct) [PMID 28877994]; SGF29 (IntAct) [PMID 28877994].
DCUN1D3 interacts with SGTA (IntAct) [PMID 28877994]; SH3GL1 (IntAct) [PMID 28877994]; SH3KBP1 (IntAct) [PMID 28877994]; SHKBP1 (IntAct) [PMID 28877994]; SIPA1L3 (IntAct) [PMID 28877994]; SKP2 (BioGRID) [PMID 27542266]; SLBP (IntAct) [PMID 28877994]; SMN1 (IntAct) [PMID 28877994]; SMN2 (IntAct) [PMID 28877994]; SMTN (IntAct) [PMID 28877994]; SNRNP70 (IntAct) [PMID 28877994]; SNW1 (IntAct) [PMID 28877994]; SNX9 (IntAct) [PMID 28877994]; SORBS1 (IntAct) [PMID 28877994]; SORBS2 (IntAct) [PMID 28877994]; SPATA7 (BioGRID) [PMID 33961781]; SPINT1 (IntAct) [PMID 28877994]; SPTAN1 (IntAct) [PMID 28877994]; SPTBN1 (IntAct) [PMID 28877994]; SQSTM1 (IntAct) [PMID 28877994]; SRC (IntAct) [PMID 28877994]; SRRM2 (IntAct) [PMID 28877994]; SRRT (IntAct) [PMID 28877994]; SSR1 (IntAct) [PMID 28877994]; STOML2 (IntAct) [PMID 28877994].
DCUN1D3 interacts with STON2 (IntAct) [PMID 28877994]; UBE2F (BioGRID) [PMID 23201271]; UBE2M (IntAct/DIP/BioGRID) [PMID 19617556, 23201271, 26906416, 28581483].